Organism: Drosophila melanogaster
Source: Alliance of Genome Resources curated wild-type expression
Further genes annotated only to more specific terms: 1487

Genes expressed here (2):
- pk (prickle): (embryonic stage 14, immunohistochemistry) PMID:21827745; (embryonic stage 13, immunohistochemistry) PMID:21827745; 2 more
- SK (small conductance calcium-activated potassium channel): (third instar larval stage, immunohistochemistry) PMID:30231996

Structure: sensory system neuron
Any neuron (FBbt:00005106) that capable of part of some sensory perception (GO:0007600).
Identifier: FBbt:00007693
Parent terms: is a neuron; part of sensory system
Child terms with annotated genes: neuron (1397); sensory neuron (736); thermosensory system neuron (1397); chemosensory system neuron (1401); mechanosensory system neuron (1397); visual system neuron (1477); nociceptive system neuron (1397); proprioceptive system neuron (1397); hygrosensory system neuron (1397)
